Disease: muscular dystrophy-dystroglycanopathy type B14
Species: Danio rerio
Database: Alliance of Genome Resources disease annotations
Description: A muscular dystrophy-dystroglycanopathy type B that has material basis in homozygous or compound heterozygous mutation in the GMPPB gene on chromosome 3p21.31.
Identifier: DOID:0112377
Synonyms: congenital muscular dystrophy, GMPPB-related; MDDGB14; Muscular Dystrophy-Dystroglycanopathy (Congenital with Impaired Intellectual Development), type B, 14; MUSCULAR DYSTROPHY-DYSTROGLYCANOPATHY (CONGENITAL WITH INTELLECTUAL DISABILITY), TYPE B14; muscular dystrophy-dystroglycanopathy (congenital with mental retardation), type B, 14
Parent terms: is a autosomal recessive limb-girdle muscular dystrophy; is a muscular dystrophy-dystroglycanopathy type B; is a intellectual disability
Evidence codes: IEA electronic annotation

Associated genes (1):
- gmppb (GDP-mannose pyrophosphorylase B): implicated via orthology, IEA based on GMPPB (Hsa)
